hypersensitive to laser ablation
Caenorhabditis elegans, WormBase phenotype annotations

Animals respond more severely to laser ablation than control animals subjected to the same laser ablation conditions.

Identifier: WBPhenotype:0001998
Parent terms: is a organism homeostasis metabolism variant

Genes whose perturbation gives this phenotype (4):
- dsl-1 (Delta-like protein dsl-1): (allele) WBPaper00038282
- mkk-4 (MAP kinase kinase mkk-4): (allele) WBPaper00046098
- osm-11 (Notch ligand osm-11): (allele) WBPaper00038282
- unc-84 (Nuclear migration and anchoring protein unc-84): (allele) WBPaper00038282
